hindlimb digit 2 phalanx cartilage condensation
Mus musculus, Alliance of Genome Resources curated wild-type expression

Identifier: EMAPA:18112
Parent terms: is a hindlimb phalanx cartilage condensation; part of hindlimb digit 2 mesenchyme
Aspect: anatomical structure

Genes expressed here (2):
- Gli1 (GLI-Kruppel family member GLI1): (TS22, RNA in situ) PMID:9152005
- Mir140 (microRNA 140): (TS22, RNA in situ) PMID:16828749
